# protein hydroxylation

Organism: Mus musculus
Source: Gene Ontology annotations
Aspect: biological process
Evidence codes: ISO sequence orthology; ISS sequence or structural similarity

The addition of a hydroxy group to a protein amino acid.

Genes annotated directly (6):
- Egln3 (egl-9 family hypoxia-inducible factor 3): involved in, ISS; ISO
- P3h1 (prolyl 3-hydroxylase 1): involved in, ISO
- Jmjd7 (jumonji domain containing 7): involved in, ISO
- Jmjd4 (jumonji domain containing 4): involved in, ISS; ISO
- Ogfod1 (2-oxoglutarate and iron-dependent oxygenase domain containing 1): involved in, ISS; ISO
- Pah (phenylalanine hydroxylase): involved in, ISO

Further genes annotated to more specific terms (18):
P4hb, Vps33b, Ero1b, Prdx4, Fkbp10, Jmjd6, P3h4, Asph, Plod3, P3h2, Plod1, P3h3, Ero1a, Vipas39, Egln2, P4ha1, Crtap, P4ha2

Identifier: GO:0018126
Synonyms: protein amino acid hydroxylation
Parent terms: is a protein modification process
Child terms with annotated genes: peptidyl-lysine hydroxylation (8); peptidyl-proline hydroxylation (11); peptidyl-aspartic acid hydroxylation (1)
